Organism: Homo sapiens
Source: Enrichr library Rummagene kinases
Set type: gene sets mined from supplementary tables of open-access papers
Resource: https://rummagene.com/

Genes (20):
DLK2 ISLR2 PRDM8 CD244 DSC2 SLAMF7 CASP3 MFHAS1 ZNF8 PPP2R2A STC1 C1QL4 USP1 SLC7A3 PCDHGA3 HAUS2 SPICE1 ELF2 RBMX TIA1

Gene list: PMC10363146-41598 2023 38681 MOESM1 ESM.pdf-480-MST1R MST1R
Study: PMC10363146
